# PMC9388621-41598 2022 17111 MOESM1 ESM.xlsx-UP M4-symbol

Organism: Homo sapiens
Source: Enrichr library Rummagene signatures
Set type: gene sets mined from supplementary tables of open-access papers
Resource: https://rummagene.com/

Labelled up (916):
ABCA12, ABHD17C, ABRACL, ABTB3, ACAP2, ACAT2, ACOT8, ACTB, ACTG1, ACTN1, ACTR3, ADM, AGPAT4, AHCYL2, AIMP2, AK1, AK2, AKR1B1, ALG14, ALG3, ANKRD22, ANKRD9, ANLN, ANO1, ANXA1,
ANXA3, AOPEP, AP1M2, APLNR, APMAP, AQP5, ARAP2, AREG, ARF3, ARG1, ARG2, ARHGAP4, ARHGEF39, ARHGEF4, ARID3A, ARL8B, ARMH4, ARPC4, ARPC5L, ARPP19, ARRB1, ASNS, ASRGL1, ASS1, ATG4D,
ATOX1, ATP12A, ATP6V0E1, ATP6V1B2, ATXN10, AURKA, AURKB, AVEN, AVIL, AVPI1, B3GALNT2, B3GNT5, B3GNT8, B4GALT5, BACE2, BAG3, BAIAP2L1, BAK1, BCAM, BCL2A1, BCL2L11, BCL3, BDKRB2, BICDL2, BIN1,
BLOC1S2, BLZF1, BMP2K, BMP7, BNC1, BPNT2, BRINP1, BRMS1, C1GALT1, C1QTNF6, C2CD2L, CA2, CACNG4, CALM1, CALM2, CALM3, CALML5, CAMK2A, CANT1, CAP1, CAPG, CAPN1, CAPRIN2, CARHSP1, CASP14,
CCDC141, CCDC148, CCDC160, CCDC167, CCDC85C, CCL11, CCL13, CCL20, CCL21, CCL5, CCL8, CCNA2, CCNB1, CCNB2, CD24, CD320, CD47, CDA, CDC34, CDC42EP3, CDCA2, CDCA3, CDCP1, CDH3, CDK1,
CDK17, CDSN, CDV3, CELF1, CEMIP2, CENPA, CENPE, CENPK, CENPN, CENPT, CENPW, CENPX, CEP19, CEP55, CEP78, CERS1, CERS3, CFAP161, CFL1, CHAC1, CHI3L1, CISD2, CITED4, CKAP2, CKAP2L,
CKAP4, CKB, CKMT1A, CKMT1B, CLCA2, CLCF1, CLDN4, CLIC3, CMC2, CNFN, CNKSR1, CNN2, CNN3, COBL, COL27A1, COMTD1, CORO1A, CORO1C, COTL1, COX8A, COXFA4L2, CPEB2, CPXM2, CRABP1, CRYL1,
CRYM, CSE1L, CSNK1A1, CSRP2, CSTB, CTBP2, CTH, CTHRC1, CTNNBIP1, CTSA, CWH43, CXCL1, CXCL2, CXCL3, CYB5B, CYCS, CYP27B1, CYP51A1, CYTH3, DACT2, DBNL, DCBLD1, DCBLD2, DCXR, DDX39A,
DEF6, DEGS2, DENND2C, DENND2D, DESI2, DFFA, DGAT1, DHX32, DIAPH3, DLGAP5, DLX4, DNAJA1, DNAJB1, DNAJB4, DNAJB6, DNAJC15, DNAJC25, DNAJC25-GNG10, DNASE1L1, DOHH, DSC2, DSC3, DSG1, DSG3, DSP,
DUOXA1, DUSP14, DUSP8, DYNLL1, DYRK3, EAF1, ECT2, EFL1, EHBP1L1, EHD1, EIF1AX, EIF1AY, EIF2AK2, EIF2S1, EIF4E, EIF5A, EIF5AL1, EIF6, ELF3, ELL2, ELOVL5, EN1, ENAH, ENDOD1, ENO1,
EPGN, EPHA2, EPHB3, EPN3, EPS8L2, ERCC8, EREG, ERO1A, ESM1, ESPL1, ETF1, ETHE1, ETV2, ETV3, EZH2, FABP3, FABP4, FAIM2, FAM110A, FAM131C, FAM162A, FAM20B, FAM32A, FAM81A, FAM89A,
FANCD2, FBLIM1, FBXO45, FBXW2, FDFT1, FDPS, FHL2, FHL3, FKBP10, FKBPL, FLVCR2, FMNL2, FNDC1, FOS, FOSL1, FOXF1, FSCN1, FSD2, G3BP1, GAL, GALK1, GALNT6, GAPDH, GAREM1, GARS1,
GBE1, GCH1, GFRA2, GGCT, GIPC1, GJA1, GJB2, GJB6, GLO1, GLRX, GLTP, GMFB, GNA12, GNA15, GNB1L, GNG12, GNG5, GNG5B, GNL1, GOLT1B, GOT2, GPC1, GPR15LG, GPR65, GPRC5A,
GPSM2, GPT2, GPX1, GRB2, GRHL3, GRK6, GRN, GSPT1, GSTA1, GSTA2, GSTA3, GSTA5, GSTP1, GUCA1A, GUCA1ANB-GUCA1A, GUSB, GYG1, H2AC4, H2AC8, H2AZ1, HABP4, HBEGF, HCCS, HDAC1, HEBP2,
HELLS, HERC3, HERC4, HIF1A, HIKESHI, HK2, HMGCS1, HMOX2, HPCA, HPRT1, HS3ST1, HSD17B2, HSPA4L, HSPA5, HSPA8, HSPB8, HSPH1, HYCC1, IER3, IFI27, IFI27L1, IFI27L2, IFNLR1, IGFBP2, IL18,
IL1A, IL1B, IL1RN, IL36A, IL36G, IL36RN, IMPDH1, INPP1, INPP5B, IQGAP3, IRF7, ISG15, ISG20, ISYNA1, ITGA1, ITGB6, IVL, IVNS1ABP, IYD, JPT1, JUNB, JUP, KAT5, KBTBD2, KCTD1,
KCTD11, KIF11, KIF15, KIF20A, KIF2C, KIF5B, KIFC1, KLC1, KLC3, KLF5, KLHL18, KLHL40, KLK10, KLK12, KLK13, KPNA2, KRT1, KRT10, KRT14, KRT17, KRT5, KRT6A, KRT6B, KRT6C, KRT78,
KRT80, KRT9, KRTCAP3, LAD1, LCK, LDLR, LETM1, LGALSL, LIG3, LIMA1, LLGL1, LMNA, LMNB1, LMTK2, LMTK3, LNX2, LPO, LRATD1, LRP12, LRRC3B, LRRC8A, LSM12, LXN, LY6G6C, LYPD3,
LYPLA1, LYZL1, LYZL2, LZTS1, MACO1, MAL, MANF, MAP2, MAP4K4, MAP7D1, MAPK1, MAPK13, MAPK14, MAPK3, MAPK6, MAPK8IP1, MAPKAPK3, MAPRE1, MARCHF3, MARCKS, MARCKSL1, MARK4, MCC, MCM4, MCM5,
MCUB, MDFI, MED28, METRNL, MEX3D, MFF, MICALL1, MID1, MIF, MIS18A, MIS18BP1, MKI67, MKNK2, MKRN1, MKRN4P, MMP12, MMP28, MMP3, MMP9, MND1, MOB1A, MOCOS, MOV10, MPZL2, MPZL3,
MRC2, MRPL55, MRPS12, MRPS17, MRPS25, MSMO1, MSN, MST1R, MT-ND6, MTFR2, MTHFD1L, MVD, MVK, MVP, MXD1, MYBL2, MYH9, MYL6, MYL6B, MYO1B, MYO5A, NAA15, NAB1, NCCRP1, NDC80,
NDEL1, NDRG1, NDUFA11, NECTIN1, NFKBIZ, NHERF1, NME1, NME1-NME2, NME2, NME2P1, NOCT, NOL6, NPM3, NQO2, NRBP1, NSDHL, NT5C2, NT5C3A, NT5DC2, NUCB2, NUDT21, NUDT4, NUDT5, NUF2, NUP50,
NUP93, NXT1, OGFOD1, OOEP, OPTN, ORAI2, OSBPL2, OSTN, OTUB1, OTUB2, OVOL2, P2RX5, P2RY2, P3H4, P4HB, PACS1, PACSIN3, PBK, PBX3, PCLAF, PCSK1N, PDLIM5, PDZK1IP1, PERP, PEX11A,
PFKP, PFN1, PGAM1, PGAM4, PGF, PGK1, PGM3, PGP, PGS1, PHLDA1, PHLDA2, PHLDB3, PIAS2, PIM1, PITPNA, PITX1, PJA2, PKD2L1, PKM, PKP1, PKP4, PLA2G4A, PLAU, PLAUR, PLCD1,
PLD1, PLEKHA4, PLEKHB2, PLIN3, PLK1, PLK2, PLPP2, PLS1, PLS3, PLVAP, PMVK, PNPLA8, POLR1D, POLR3B, POLR3G, POLRMT, PPA1, PPARD, PPIC, PPIF, PPM1G, PPP1CB, PPP1R2, PPP1R2B, PPP1R2P1,
PPP2CB, PPP2R1B, PPP2R2B, PPP2R5A, PRAG1, PRC1, PRDM4, PRDX5, PRDX6, PRKAG2, PRKAR1A, PRR14L, PRSS12, PRSS23, PRSS27, PRUNE1, PRXL2A, PSAT1, PSD, PSMG2, PSORS1C2, PSTPIP2, PTGFRN, PTGS2, PTHLH,
PTPRR, PTTG1, PTTG2, PTTG3P, PVR, PXK, PYGL, R3HDM4, RAB10, RAB25, RABAC1, RABGGTA, RACGAP1, RALGPS2, RANGAP1, RAP1GDS1, RAP2B, RARRES1, RASSF5, RBKS, RCAN1, RCOR1, REEP4, REXO2, RGS4,
RHCG, RHNO1, RHOA, RHOD, RHOQ, RND1, RND3, RNF122, RNF19B, RNH1, RPL22L1, RPP21, RPS6KA3, RPS6KA4, RRAS2, RRM2, RSPH10B, RSPH10B2, RTN2, RTN4RL2, S100A11, S100A14, S100A16, S100A2, S100A8,
S100A9, SACK1B, SACK1G, SAMD10, SAR1A, SAR1B, SARS1, SAT1, SCD, SCGB1C1, SCGB1C2, SCLY, SCN1B, SCNN1A, SCNN1B, SDC4, SDCBP2, SDF2L1, SEPSECS, SEPTIN10, SEPTIN8, SERF1A, SERF1B, SERP1, SERPINB1,
SERPINB13, SERPINB2, SERPINB3, SERPINB4, SERPINB5, SERPINB8, SERTM1, SEZ6, SFN, SGK1, SGMS2, SGO1, SH2D2A, SH3D19, SH3RF2, SHB, SIPA1L2, SIRT6, SKA1, SKA3, SLC16A1, SLC17A7, SLC1A4, SLC25A25, SLC28A3,
SLC29A2, SLC2A1, SLC30A1, SLC35C1, SLC35E3, SLC35F6, SLC35G2, SLC38A7, SLC43A3, SLC44A3, SLC52A3, SLC5A1, SLC66A2, SLC6A14, SLC6A8, SLC7A5, SLCO4A1, SLURP1, SMAGP, SMIM8, SMOX, SMTN, SMTNL2, SMYD2, SNAP29,
SORD, SOX15, SPATA2L, SPC24, SPDL1, SPRYD7, SPTLC2, SQLE, SQOR, SRA1, SRGAP1, SRI, SRSF3, STAC, STAP2, STARD10, STEAP1, STEAP1B, STEAP2, STIL, STK38L, STMN4, STRN, STUB1, STX3,
SUCO, SULT2B1, SURF6, TAF13, TAF15, TAGLN2, TAOK3, TBC1D30, TBC1D7, TBCB, TCAF2, TCAF2C, TENM2, TENT5B, TFR2, TFRC, TGM1, TGM3, THBS4, TIMM22, TJP1, TK1, TM4SF1, TM4SF5, TMED10,
TMEM125, TMEM14A, TMEM171, TMEM40, TMEM45B, TMEM54, TMEM79, TMOD3, TMPRSS4, TMSB10, TMX3, TNFAIP1, TNFAIP3, TNFRSF10A, TNFRSF10B, TNFRSF10C, TNFRSF10D, TNFRSF12A, TNNC1, TOM1, TOR1AIP2, TPCN2, TPI1, TPM4, TPMT,
TRAF3IP2, TRAF5, TRAPPC2, TRIB3, TRIM25, TRPS1, TRPV3, TSC22D1, TSC22D2, TSLIG3A, TSPO, TTC22, TTLL7, TTR, TTYH2, TUBA1A, TUBA1C, TUBB, TUBB2A, TUBB3, TUBG1, TUBG2, TXN, TXNDC17, UACA,
UBA1, UBAP1, UBASH3B, UBE2D3, UBE2E1, UBE2G2, UBE2M, UBE2N, UBE2NL, UBE2Q2, UBE2S, UBE2V2, UBFD1, UCHL3, UGP2, UPP1, UQCR11, VEGFA, VLDLR, VSIR, VSNL1, WDFY2, WDR1, WDR47, WDR77,
WDR83OS, WFDC5, WNT10A, WNT5B, WWTR1, XPO5, YIPF6, YME1L1, YPEL3, YWHAQ, YWHAZ, ZDHHC13, ZDHHC21, ZNF207, ZNF385A, ZNF706

Study: PMC9388621
